Transcription factor: ZFAT (zinc finger and AT-hook domain containing)
Species: Homo sapiens
Database: ChEA3, GTEx co-expression library
Content: the 300 genes whose expression follows the factor's most closely across GTEx samples

Co-expressed genes (299):
UBL7-DT, CD70, TNFRSF8, TNFRSF13B, SLAMF1, CD48, IRF4, BTLA, MCM2, SLAMF7, LINC01307, P2RY10, IL21R, CLEC17A, TLR7, BFSP2, XXYLT1-AS2, POU2AF1, GPR15, EBI3, CD80, CSTF3-DT, PAX5, LGALS14, TMEM131L,
MTFR2, TNF, LINC00158, LINC01056, SPN, LTA, IKZF3, PIF1, TNPO3, OAS2, CLECL1, BCL2L12, MIR155HG, LPXN, RUMY4, STAP1, FCER2, ZNF878, HAUS8, TCL1A, GAPDH, TNFSF9, TMEM277P, CENPH, MIR3142HG,
CD226, TTF2, LY75, TNFRSF17, SASS6, WDFY4, MIR3681HG, ORC1, RFX3-DT, IL4I1, EED, SCARNA9, MCOLN2, NUP62, FAM111B, KCNQ5-IT1, OIP5, ZNF318, BORA, TLR10, VRK2, LINC01058, PLEKHG7, DLGAP4-AS1, NUSAP1,
PLCG2, CENPM, RUMY2, MYBL2, NFKBIE, LINC01694, FCRLA, LINC02539, MND1, ENTPD1-AS1, NCAPD2, PNOC, GPR55, CCDC18, ZCCHC7, PRIM1, GCSAM, UBR5, APOBEC3H, ANKRD33B, DTL, NCOA3, PIK3CD-AS2, FEN1, CCR7,
ADPRH, TYMS, GEMIN2, VASH2, VRK1, LINC00996, EAF2, TNFSF11, NEUROG2, HVCN1, PGK1, RRM2, RBM15, ATAD5, BUB1, IFIH1, E2F7, EML2-AS1, MCM8, SCIMP, GLYATL1B, POLA2, ESCO2, IRF5, ANAPC1,
CD40, SGO1, MIR5195, ENTPD1, IFNA2, NT5C3A, BCAS4, LINC01732, LINC01215, CHRNA5, GINS2, CCR8, AICDA, APOBEC3G, EME1, CENPL, RFC4, ALG10, IL9R, IL23R, TOPBP1, XRCC2, RNGTT, LINC01749, RFC3,
NUP37, DEPDC1B, HASPIN, PGBD4, RAD51AP1, TEC, SEPTIN6, MCM5, FAM215A, POLQ, MRM2, LMNB1, WNT10A, ASF1B, CYREN, P2RY8, BRCA2, IKZF2, BATF, PMAIP1, MKI67, BTK, HMHB1, ZNF79, HMGB2,
CHAC2, WDR76, AURKB, RFX5, SLAMF6, NIN, TSPAN33, ZNF724, CLEC2D, LNPEP, SUZ12, MYO1G, HLA-DQA1, LSM2, MAD2L1, TNIP1, ZC3H12D, WDHD1, PCNA, IRAG2, RAD54B, SIT1, HELLS, NCAPH, PARVB,
MAP4K1, RPA3, MCM3, GNGT2, ORC6, ARID3A, CD79A, NFKB1, FIRRM, RUMY1, DUSP22, LINC02090, TNFRSF13C, EDRF1-AS1, SNX25, CCDC26, TRAF1, LINC01033, LSM6, ZGRF1, TIFA, ZNF695, NUP153, APELA, ITGA4,
SAAL1, ZNF93, ALG10B, POLA1, STIL, SLC9A7, BRCA1, TIPIN, GINS4, HDIP1, SKA1, SLC15A4, KIFC1, MOB3A, MEMO1, CD27, SPIB, APOBEC3F, FANCD2, POLR3K, ZC3H12C, APOBEC3C, SLC7A6OS, GTF2E1, C4orf46,
SLC16A1-AS1, POLD1, PSMA2, POU2F2, EXO1, LINC00426, STAT1, CLNK, USP18, PPAN, NCAPG, IFNG-AS1, MCPH1, POLR2D, TCEANC2, BLNK, FBXO5, CCDC32, SLC25A19, SEMA7A, HMMR, UBE2T, DOCK2, GNL3L, RAD51,
EXOSC3, HMX3, LINC01675, NUP210, CCT8, FANCI, SMC2, CDT1, WDCP, CHAF1A, PCLAF, OR2G6, MCM6, CDCA8, LINC01572, OSTN-AS1, NEDD1, SPDYE3, BUB1B, IFI44L, SCAT1, INTS7, RHOH, RAD54L
